Organism: Caenorhabditis elegans
Source: Gene Ontology annotations
Aspect: biological process
Evidence codes: IBA biological aspect of ancestor; IEA electronic annotation; IMP mutant phenotype; NAS non-traceable author statement; TAS traceable author statement

Genes annotated directly (13):
- ckk-1 (Calcium/calmodulin-dependent protein kinase kinase): involved in, TAS PMID:12231504
- egl-19 (Voltage-dependent L-type calcium channel subunit alpha): involved in, IEA
- gcy-9 (Receptor-type guanylate cyclase gcy-9): involved in, IMP (part of detection of carbon dioxide; occurs in BAG; part of detection of chemical stimulus involved in sensory perception; has input flp-17; part of positive regulation of exocytosis) PMID:24240097
- inx-16 (Innexin-16): involved in, IMP PMID:17825560
- itr-1 (Inositol 1,4,5-trisphosphate receptor itr-1): involved in, IMP PMID:12062062
- nab-1 (Neurabin-1): involved in, IBA
- rcan-1 (Calcipressin-like protein): involved in, IMP PMID:12684004; IEA; IBA
- srx-43 (Serpentine receptor class X-43): involved in, IMP PMID:27799655
- tax-4 (Cyclic nucleotide-gated channel): involved in, IMP (part of detection of carbon dioxide; occurs in BAG; part of detection of chemical stimulus involved in sensory perception) PMID:24240097
- tax-6 (Serine/threonine-protein phosphatase 2B catalytic subunit): involved in, IMP (occurs in ASEL) PMID:23664973
- unc-2 (Voltage-dependent calcium channel type A subunit alpha-1): involved in, IEA
- unc-64 (Syntaxin-1A homolog): involved in, NAS PMID:10377425
- unc-68 (Ryanodine receptor): involved in, IEA

Further genes annotated to more specific terms (3):
- fkb-2 (peptidylprolyl isomerase)
- cnb-1 (EF-hand domain-containing protein;Protein phosphatase 2B regulatory subunit cnb-1)
- fkb-8 (peptidylprolyl isomerase)

GO term: calcium-mediated signaling
Any intracellular signal transduction in which the signal is passed on within the cell via calcium ions.
Identifier: GO:0019722
Synonyms: calcium ion signaling; calcium signaling; calcium signalling; calcium-mediated signalling
Parent terms: is a intracellular signaling cassette
Child terms with annotated genes: regulation of cardiac muscle contraction by calcium ion signaling (2); CAMKK-AMPK signaling cascade (1); calcineurin-mediated signaling (2)
